TOX3 (Homo sapiens): relations recorded in curated interaction databases

TOX3 interacts with COX15 (BioGRID) [PMID 32877691]; DUSP21 (BioGRID) [PMID 32296183]; FHL2 (BioGRID) [PMID 32296183]; GCM2 (BioGRID) [PMID 32296183]; GJD3 (BioGRID) [PMID 34079125]; HAX1 (BioGRID) [PMID 32877691]; HNRNPL (BioGRID) [PMID 28611215]; IST1 (BioGRID) [PMID 32296183]; KRTAP9-3 (BioGRID) [PMID 32296183]; KRTAP9-8 (BioGRID) [PMID 32296183]; LMAN1 (BioGRID) [PMID 34079125]; LYN (BioGRID) [PMID 34079125]; NUP43 (BioGRID) [PMID 26912792]; NUP62CL (BioGRID) [PMID 32296183]; ODF2 (IntAct/BioGRID) [PMID 26638075]; PIN1 (BioGRID) [PMID 32296183]; POM121 (BioGRID) [PMID 32296183]; POM121C (BioGRID) [PMID 32296183]; RAB11A (BioGRID) [PMID 34079125]; SASS6 (BioGRID) [PMID 34079125]; SEC62 (BioGRID) [PMID 34079125]; SEZ6L2 (BioGRID) [PMID 32296183]; SSR1 (BioGRID) [PMID 34079125]; TFAP2A (IntAct) [PMID 24835590]; TLE5 (BioGRID) [PMID 32296183].
TOX3 interacts with TMEM67 (IntAct/BioGRID) [PMID 26638075]; TMT1A (BioGRID) [PMID 34079125]; TRIM67 (BioGRID) [PMID 36215168]; TSTD2 (BioGRID) [PMID 32296183].